# facultative heterochromatin formation

Organism: Schizosaccharomyces pombe
Source: Gene Ontology annotations
Aspect: biological process
Evidence codes: EXP inferred from experiment; IEA electronic annotation

The compaction of chromatin into a conformation that is refractory to transcription but that can be converted to euchromatin and allow transcription in specific contexts. These can be temporal (e.g., developmental states or specific cell-cycle stages), spatial (e.g., nuclear localization changes from the center to the periphery or vice versa due to exogenous factors/signals), or parental/heritable (e.g., monoallelic gene expression). In metazoa, this involves the methylation of histone H3K27, and in certain cases methylation of H3K9. On the other hand, in unicellular eukaryotes, only methylation of H3K9 is involved and H3K27 is not methylated.

Genes annotated directly (2):
- lsd2 (histone demethylase SWIRM2): involved in, EXP PMID:17440621; IEA
- lsd1 (histone demethylase SWIRM1): involved in, EXP PMID:17440621; IEA

Further genes annotated to more specific terms (16):
chp2, clr1, clr2, clr3, clr4, hst2, hst4, iss10, mit1, mmi1, mtl1, nrl1, red1, rrp8, set1, sir2

Identifier: GO:0140718
Synonyms: facultative heterochromatin assembly; fHC assembly
Parent terms: is a heterochromatin formation
Child terms with annotated genes: rDNA heterochromatin formation (8); siRNA-independent facultative heterochromatin formation (8); siRNA-mediated facultative heterochromatin formation (1)
